collateral sprouting in absence of injury
Macaca mulatta, Gene Ontology annotations

The process in which outgrowths develop from the axons of intact undamaged neurons.

Identifier: GO:0048669
Parent terms: is a collateral sprouting
Aspect: biological process
Evidence codes: IEA electronic annotation

Genes annotated directly (1):
- COBL (cordon-bleu WH2 repeat protein): involved in, IEA
